Organism: Mus musculus
Source: CellMarker 2.0
Tissue: Intestine
Condition: Undefined

Marker genes (1):
- Lgr5 (leucine rich repeat containing G protein coupled receptor 5): experiment (PMID 32941878)

Cell type: Stem cell, Intestine, Undefined
Cell Ontology: CL:0000034
Papers: Expression of R-Spondin 1 in Apc Min/+ Mice Suppresses Growth of Intestinal Adenomas by Altering Wnt and Transforming Growth Factor Beta Signaling. Gastroenterology 2020 (PMID 32941878)
